Organism: Homo sapiens
Source: Enrichr library Rummagene signatures
Set type: gene sets mined from supplementary tables of open-access papers
Resource: https://rummagene.com/

Labelled up (98):
- H4C6 (H4 clustered histone 6)
- RPL8 (ribosomal protein L8)
- RPL22 (ribosomal protein L22)
- NUPR1 (nuclear protein 1, transcriptional regulator)
- GNPDA1 (glucosamine-6-phosphate deaminase 1)
- HMGCS1 (3-hydroxy-3-methylglutaryl-CoA synthase 1)
- HSPA5 (heat shock protein family A (Hsp70) member 5)
- RPL32 (ribosomal protein L32)
- AARS1 (alanyl-tRNA synthetase 1)
- TMEM97 (transmembrane protein 97)
- FTL (ferritin light chain)
- RPL36 (ribosomal protein L36)
- SAT1 (spermidine/spermine N1-acetyltransferase 1)
- SCD (stearoyl-CoA desaturase)
- CDK2AP2 (cyclin dependent kinase 2 associated protein 2)
- RPL34 (ribosomal protein L34)
- GGCT (gamma-glutamylcyclotransferase)
- RPL39 (ribosomal protein L39)
- SQLE (squalene epoxidase)
- RPL12 (ribosomal protein L12)
- MSMO1 (methylsterol monooxygenase 1)
- BHLHE40 (basic helix-loop-helix family member e40)
- H4C8 (H4 clustered histone 8)
- NEU1 (neuraminidase 1)
- H4C2 (H4 clustered histone 2)
- EIF4EBP1 (eukaryotic translation initiation factor 4E binding protein 1)
- EEF1A1 (eukaryotic translation elongation factor 1 alpha 1)
- MVD (mevalonate diphosphate decarboxylase)
- H4C14 (H4 clustered histone 14)
- H4C5 (H4 clustered histone 5)
- SQSTM1 (sequestosome 1)
- S100A6 (S100 calcium binding protein A6)
- TAF1D (TATA-box binding protein associated factor, RNA polymerase I subunit D)
- SEC61B (SEC61 translocon subunit beta)
- RPL21 (ribosomal protein L21)
- RPS15A (ribosomal protein S15a)
- H4C13 (H4 clustered histone 13)
- RPS13 (ribosomal protein S13)
- RPL35A (ribosomal protein L35a)
- H4C16 (H4 histone 16)
- SAT2 (spermidine/spermine N1-acetyltransferase family member 2)
- HERPUD1 (homocysteine inducible ER protein with ubiquitin like domain 1)
- RPS28 (ribosomal protein S28)
- ATP5F1EP2 (ATP synthase F1 subunit epsilon pseudogene 2)
- RPS12 (ribosomal protein S12)
- RPS23 (ribosomal protein S23)
- DDIT3 (DNA damage inducible transcript 3)
- SELENOS (selenoprotein S)
- H4C3 (H4 clustered histone 3)
- KLHL24 (kelch like family member 24)
- RPL37A (ribosomal protein L37a)
- H4C11 (H4 clustered histone 11)
- H4C4 (H4 clustered histone 4)
- MT2A (metallothionein 2A)
- MTHFD2 (methylenetetrahydrofolate dehydrogenase (NADP+ dependent) 2, methenyltetrahydrofolate cyclohydrolase)
- H4C15 (H4 clustered histone 15)
- ATP5ME (ATP synthase membrane subunit e)
- RPS24 (ribosomal protein S24)
- RPL11 (ribosomal protein L11)
- RPS8 (ribosomal protein S8)
- SELENOK (selenoprotein K)
- GPNMB (glycoprotein nmb)
- EEF1D (eukaryotic translation elongation factor 1 delta)
- RPS27 (ribosomal protein S27)
- RPL22L1 (ribosomal protein L22 like 1)
- TCF25 (TCF25 ribosome quality control complex subunit)
- H4C1 (H4 clustered histone 1)
- BRI3 (brain protein I3)
- RPS14 (ribosomal protein S14)
- H4C12 (H4 clustered histone 12)
- INSIG1 (insulin induced gene 1)
- HYOU1 (hypoxia up-regulated 1)
- RPL37AP8 (ribosomal protein L37a pseudogene 8)
- FTH1 (ferritin heavy chain 1)
- FDFT1 (farnesyl-diphosphate farnesyltransferase 1)
- HMGCR (3-hydroxy-3-methylglutaryl-CoA reductase)
- RPS29 (ribosomal protein S29)
- ATP5F1E (ATP synthase F1 subunit epsilon)
- RPLP2 (ribosomal protein lateral stalk subunit P2)
- H4C9 (H4 clustered histone 9)
- PTMA (prothymosin alpha)
- NPC2 (NPC intracellular cholesterol transporter 2)
- EEF1A1P5 (eukaryotic translation elongation factor 1 alpha 1 pseudogene 5)
- CD24 (CD24 molecule)
- RPL37 (ribosomal protein L37)
- ACTG1 (actin gamma 1)
- TMEM258 (transmembrane protein 258)
- MKNK2 (MAPK interacting serine/threonine kinase 2)
- RPS15 (ribosomal protein S15)
- MT1X (metallothionein 1X)
- RPS21 (ribosomal protein S21)
- RPS5 (ribosomal protein S5)
- RPL28 (ribosomal protein L28)
- FDPS (farnesyl diphosphate synthase)
- WDR45B (WD repeat domain 45B)
- DNAJB9 (DnaJ heat shock protein family (Hsp40) member B9)
- CUTA (cutA divalent cation tolerance homolog)
- DHCR7 (7-dehydrocholesterol reductase)

Gene list: PMC10103953-media-5.xlsx-up-gene
Study: PMC10103953
